Gene set: Ganglioside GT2 (d18:1/24:1(15Z))
Species: Homo sapiens
Database: Harmonizome dataset HMDB Metabolites of Enzymes
Link: http://www.hmdb.ca/metabolites/HMDB12048
Set type: metabolite
Association: protein-metabolite associations by manual literature curation
Measurement: association by literature curation

Genes (39):
B3GALT5, B3GNT5, CD1A, CD1B, CD1C, CD1D, CD1E, CPTP, GBA2, GBGT1, GLTP, GLTPD2, GM2A, GPAA1, LBP, NPC2, PIGA, PIGB, PIGC, PIGF, PIGG, PIGH, PIGK, PIGL, PIGM,
PIGN, PIGO, PIGP, PIGQ, PIGS, PIGT, PIGU, PIGV, PIGW, PIGX, PIGY, PIGZ, PLEKHA8, PLEKHA8P1
